# Primary B cells from cord blood

Organism: Homo sapiens
Source: Harmonizome dataset Roadmap Epigenomics Cell and Tissue DNA Methylation Profiles
Set type: cell type or tissue
Association: gene-cell type or tissue associations by differential methylation of gene across cell types and tissues
Measurement: DNA methylation by bisulfite sequencing, MeDIP-seq, or MRE-seq

High dna methylation (927):
TRIP13, SNORD88A, NOX3, RP1L1, GLIS3, PDGFA, PACS2, FCGRT, SYN2, BAIAP2L1, XDH, KDM6B, TMEM51, PLIN5, NR1H3, P2RY2, DRAP1, HRH2, TLE5, DEAF1, SLC4A2, ARID5B, KIRREL1, MROH1, MMD2,
ATG9A, PKMYT1, SH2D6, NKAIN3, MED16, BCAT2, TBXAS1, ADCY9, STK10, LARGE1, QRICH2, ELK4, EPHX1, ZNRF3, LYNX1, ATP11A, SP2, DTL, UNKL, KCNE4, HMOX1, GMDS, DHX58, PLCH1, ADAMTS10,
ABCA12, PPP5C, AKAP8, RCC2, VAMP3, NACC1, CCDC197, PKD1L3, ATP2A3, ARSL, MAGEB17, PSG10P, SH3RF3, RAB37, C11orf68, PRKD2, GARIN5B, TNS1, AGXT, SLC25A34, ENG, SMAD3, MMP15, CDC42BPG, GAGE10,
CUEDC1, CAMSAP1, IFITM3, ZNF133, STK40, CCER1, SH3PXD2A, CDC42, LOC653513, ZBTB17, DYNC2I2, ESRP1, GGT6, EGLN2, NHLRC4, PLEKHG4, PGAM5, PIGN, TEDC2, BAIAP3, FANCC, MAP3K7CL, SLC25A20, EEF2K, WDR24,
ZNF438, CHST4, BCAR4, HYAL1, LTBP2, MTUS2-AS1, KIF1A, GSTK1, PARG, TRIM26, ASB1, MGC72080, EOLA1, SYNGR4, POPDC3, MANBAL, ARHGAP33, MPP2, KRABD5, PTPRT, KATNIP, EDC4, PARVB, PLCB4, NLRP4,
GPSM1, ITIH4, RAB3D, MSH4, TERF2IP, TEX261, SLC25A25, PRKCZ, RASA3, NRP1, GNAZ, LINGO1, ALDH3B2, TRPM2, TMEM161A, C3orf70, BGLAP, MSLN, PLEKHO2, AFAP1-AS1, CDYL2, FMN2, PLA2G2E, RILPL1, FBXO21,
FDX2, SYNGR1, ADAMTS2, DOT1L, EFNA3, FBF1, RPP25L, HNRNPC, P2RY12, MCAT, FCHO1, VAT1L, SEL1L3, RAB11FIP3, MTRR, TWIST2, ZNF444, MFAP4, BPIFB2, IGSF21, ADGRG2, FHOD1, MEGF8, ZGLP1, GADD45GIP1,
MPND, ITGB6, BTN2A1, AQP1, USP43, MICAL2, SHISA6, MIR429, IKBKE, ARNT2, TMEM245, ZER1, CARM1, SHROOM2, PRDM5, SYNE4, RPL13A, GSE1, D2HGDH, PILRB, CD300C, RSPH14, FBLN2, OGFOD2, CACNB1,
CYP2A7, ITPRIPL2, TCEA3, SHANK3, PPP4R4, HSH2D, LOC642776, RECQL5, DPEP1, S1PR2, ZNF815P, SLC22A14, TRMT11, CNOT12, DAXX, ACAD8, TIMM23B, TIMM23, SNX11, CCNK, AHDC1, STAU2, MIRLET7E, MIR99B, ASPRV1,
FN3KRP, MIR5189, SLC35F4, UBE2D2, SREBF1, BST2, ZNF511, SYNE3, NUTM2F, RNF157-AS1, MIR181C, MIR181D, FLI1, SLX9, PVALEF, PPP2R5D, LOXHD1, MEA1, THOC1, CNIH2, RAB3IL1, ZBTB7A, GAK, SKP1, FAM170B-AS1,
HS1BP3, ING1, COL27A1, IBA57, LAMC3, CABLES2, CHST11, SCTR, ABCG8, CLSTN3, UBE2K, LINC00905, GNPTG, FAM13B, ELOF1, SEPTIN2, BTBD7, SLIT1, SRF, NLRP3, FHIT, FOXK1, PPP1R12C, DPPA4, CAPN13,
POLL, MN1, TIAM1, ACE, IDE, ANKRD11, SLC1A4, CECR2, CKAP5, NOL9, ZNF891, CABLES1, FAM170B, PACS1, CKAP4, TSHZ1, ABHD17A, AAMP, MYO15B, LMAN2, KMT5C, NINJ1, PGBD4, AGXT2, TPM3,
GLIS2, NUPR1, SPSB2, ZDHHC5, IDH3G, SYT7, NUDCD3, OSER1-DT, APOBEC3F, PEAR1, GTSE1, TIMP4, TEX41, KCTD5, MYO1H, TNS3, PRAM1, CNTLN, SNHG7, SLC45A3, ATAD3B, CCDC74B, FTSJ1, EPB41, KIF13B,
TCF19, FIBCD1, CDADC1, AHNAK2, FLII, LDLR, DHRS4L2, LGI4, HTT, TJAP1, MAP2K5, RNPEPL1, WDR97, EDN2, LOXL4, MICOS13, SLC6A6, TECR, NRG3, ICOSLG, SAFB, MYO1G, ACVRL1, SLC25A10, RGL4,
ZNF500, DNAJC27-AS1, NMNAT3, SLC12A3, LOC645166, ITPRIPL1, CNKSR1, ZDHHC8, CORO7, ITGB7, BLOC1S1-RDH5, VASN, TLCD3A, ADTRP, VOPP1, RIPK4, GSDMD, RDH5, SIRT4, PSTPIP1, DYSF, DHRS4L1, JDP2, TRERF1, CPA6,
VHL, CRYZL1, RNF223, LINC00899, SNX6, PSCA, CHP1, LDB1, NELFB, LOC285819, RPL3, ADCK2, LOC100130849, PAN3, SLC13A4, LINC00896, SHISAL2A, YBX2, MYOF, PLEKHF1, ATF2, ZAN, KLK7, STXBP2, SLC46A1,
SEMA6B, SPOUT1, AMDHD1, KMT5B, COL2A1, NFKBIB, FBN1, RRP7BP, SYNDIG1, FBH1, UPF2, TET1, IGFALS, KIF27, DNAJB8, WBP1L, KRTAP17-1, CORO7-PAM16, CD248, MINK1, SH3RF2, OSBPL7, RBAK, ZNF784, INHA,
RCSD1, ZMYND8, ATP6V0D1, FDXR, CDH15, REREP3, MBNL1-AS1, MBNL1, NECTIN2, SLC41A1, GREB1, DUS1L, GALK2, PLXNB3, WDR89, BCL2L1, EPHA8, NOL12, RUSC2, PSAPL1, MATK, NPAP1, SLC25A16, NECTIN1, RTN2,
TTYH1, FDPS, CANT1, MARCHF8, MYO6, ARSA, LINC00673, YJEFN3, PLGRKT, TFAP4, NCR1, JMJD1C, IPPK, ACSBG1, LOC407835, EEF1D, DAAM1, CUX2, TRAF1, LYRM1, TPT1-AS1, COMT, SLC44A2, C19orf48P, TFEB,
NFATC2IP, PARD3B, NDUFS7, LOC100505776, ZNF295-AS1, ABCB6, GLIS3-AS1, LOC728730, ABCC8, AHCTF1, LMTK1, KAT2A, RNASEK-C17orf49, LOC100130093, ZNF618, MYC, DNAH9, EEF1AKMT2, ARMC2, SLC45A4, DHRS4, MRPL21, LOC100631378, CHLSN, MCC,
TMEM44, GRAMD4, UNC79, FAM3D, A2M-AS1, TYROBP, KIF24, C8orf58, MRPS22, CST3, KCNJ12, JHY, EMD, ZNF835, RPL3L, GMPR, ZZZ3, SPSB1, KRTAP10-1, TMPRSS7, USP18, KIF26B, TMEM108, GALNS, MAGEA4,
SLC25A22, MSANTD1, DEF6, MIA-RAB4B, CCDC27, PEX10, LRR1, EBF3, ABCD1, GRIN2A, MDN1, ACOX2, EPM2A, TUBA1C, LOC101448202, MYL10, RFX8, TMEM273, ABHD8, MIR3183, WFS1, PAK4, USP27X-DT, HAUS8, ACAP3,
SURF6, DRGX, AQP3, KCTD17, PSD2, MIDEAS, FKBP10, ITM2A, SLC11A1, KLF3, U2AF2, MACROD2, METTL9, CIAO3, SAXO1, RBMXL3, SMIM35, SMYD1, MAFK, EXOC3, CLEC1A, RGS14, ARFIP1, SAMD10, DHX57,
TNNT3, TRIO, DIS3L2, NLRP1, SYNPO, BAZ1A, STIMATE-MUSTN1, STIMATE, RC3H1, DVL1, TMPRSS9, DMGDH, PPP6R2, NAB2, ZNF688, LY6E-DT, USP22, ITGB5, VWA5B2, MELK, VAC14, HEPH, CIB2, MORN1, NSUN5P2,
ZNF880, E2F3, MIR3065, MIR338, EPHA2, NAA40, ATG4D, LINC00313, NOMO2, LINC01565, PRDM1, KIAA1210, COPS7A, ABR, RRN3P2, RAC3, BCORL1, AKR1C1, CYS1, MORC2, CISH, FLNA, PISD, NPHP4, OS9,
SYT8, SCLY, BEND3, TRIM68, CRX, PPRC1, CMKLR1, CCT3, DGKD, TNNT1, SLTM, STRBP, SERHL2, LY6K, COX7B2, CATSPERT, PECAM1, NPSR1-AS1, ABCG2, ACLY, FXYD1, DGCR6, ROS1, TXNDC11, GBGT1,
ARVCF, ZBTB12, PSMC3, WRAP73, SLC22A23, C1orf198, CCDC124, PALS1, NCAPH, VAC14-AS1, TAB1, PLCG1, ZBTB8B, SEMA4D, FOXN1, GSEC, SLC25A11, LILRB1, CIROZ, TYRO3, MFGE8, DDX41, DDX21, GPR152, CDK2AP1,
AACSP1, RCC1L, DRG1, SMAD6, KIF26A, MIR548D2, TRIP10, MIR548AA2, VPS4A, ASAP2, OSBPL5, MYO5B, SYMPK, TMEM37, TMEM258, TMC5, CLMN, FCHSD2, GJB1, TET3, MRGBP, TSSK2, PEDS1-UBE2V1, PTCH2, KLHL29,
TMC7, MRPL23, KCNK7, CNTNAP5, OFCC1, TMEM143, ERF, SAMD8, GCLC, NAA10, ILDR1, GNPTAB, RASAL3, PLXNA2, GTPBP2, HRCT1, RSPH6A, LOC100294362, ZSWIM7, KMT2B, ANKRD29, TSNARE1, RPL18A, RCOR1, AKR1A1,
ITIH1, DHPS, GUCY2D, PLAGL2, PMM2, BCAS3, CELSR1, CELF6, DNAJB2, ATP1A2, RAB4B-EGLN2, KCNN4, MIR4489, THSD1, SP1, RYR1, PCP2, P2RY1, CRELD2, KCNV2, LPAR3, RCAN1, SLC6A20, TMEM63C, PRICKLE2,
ISLR, ZNF414, SKA2, ITPKC, PPM1B, CASZ1, SNHG16, SS18L1, SLC13A3, MTIF2, SLC7A14, RBAK-RBAKDN, SPAG11B, RCBTB1, SIRAL2, SYTL1, PHPT1, SMARCC2, STMN3, PRDX1, COL5A3, TMEM79, LLGL2, LOC399715, PROP1,
ZNF683, RARA, CNMD, PAF1, EPHA6, ASPSCR1, LRRC37A11P, KDM4A-AS1, MSL1, ZNF875, TOM1L2, ORAI3, CAP2, SLC16A3, SYNM, RALYL, ITGA9, IL27, GPT, HPN, TMTC2, CUL4A, FGFR1, ATP6V1H, PRKAR1B,
METRNL, C1orf167, TEAD4, TRPM7, BCKDK, ERI2, POM121L10P, SBSN, CLEC18B, DCUN1D3, LRRC28, MOCOS, MYOM3, KCND3, XG, VKORC1, DAP, CDK2AP2, ANAPC1, PADI6, DTD2, DKFZp451B082, WBP1, INF2, DNAH5,
BOC, INO80B-WBP1, DGLUCY, ZDHHC1, VARS1, CDK5RAP2, SLC61A1, NCOR2, SENP3, DAB1, MAPK15, PNMA5, HYCC2, DDX39A, ZSCAN10, MPPE1, LINC00668, KMT2E, GMEB2, TNFRSF18, MRPL23-AS1, CFLAR, LAMP1, COL20A1, PSMB7,
PLCG2, FLJ36000, TPPP, SYNPO2, ZBED3-AS1, BLK, SNX30, ELMO1, NLN, NPC1L1, FBL, LOC100288778, DGKZ, ADAMTS4, DRC7, TRAP1, PCSK9, STAT3, YIPF4, RTN4R, PPP2R5A, FAM27E3, CHSY1, TMC4, GIT1,
ITGA6, SLC19A1, MEMO1, UBE2M, LOC388849, PEBP1, MARCHF2, ZNF843, P2RX3, TLE3, GPR20, ETV4, HPD, UBLCP1, IL12RB2, DSP, NDUFA13, FLT4, UNC5B, HDAC9, STIL, ARHGEF16, CXCR3, FAM53A, ATP6V0E2,
IGSF3, GUSBP11, LCOR, IGSF9, SLC39A14, THAP3, STAM2, LY6S-AS1, ENO2, PANX3, DDX11, LOC284837, CCDC88B, SLC7A1, SYNJ2, MCM6, MARS1, UBE2O, ARHGAP22, FAM120A2P, SNURF, IGF2BP1, XRN1, NOTCH4, ICAM3,
APOBEC3D, TEX10

Low dna methylation (935):
SLC25A24, PNOC, NIBAN3, COPB2, B3GNT8, CCDC66, FAM131C, C22orf23, MIR548N, SPAG4, GRAMD1C, PIK3AP1, CLCNKB, COX8C, NEFH, NDNF, GCC2, USP4, CNOT10, MAPK1, TSSC4, MPEG1, ZMYND11, DDX54, TEX9,
IL21R-AS1, RHOA, IGLL1, ZNF292, FAM151B, CNTN2, WIPF2, UTP4, BEND5, AOX2P, MSH3, LTB, NLK, AMOTL2, TRABD, CALML4, CDKN2D, S1PR5, FOSL1, EEF2KMT, MDS2, RAB11FIP1, COPZ2, ALS2CL, CAPG,
PPP3CB, DLL3, H1-6, TEKTL1, ST6GAL2, LOC100131655, SLC2A7, INTS11, MAGI1, SLC7A10, BAD, TMEM14C, PSMB1, PGPEP1, CD9, SCRN2, LINC02078, TSGA10IP, CCNL2, WDTC1, CCR6, MIR138-2, ADAM30, TBPL1, KRT15,
LIF, OXTR, KCNA2, LRRC32, GALNT14, NRP2, CCDC175, HTR3A, POU2AF1, SEPTIN3, USP12, SLA, SLITRK1, RIMS3, TYSND1, PRKDC, NRIP1, RAPGEF2, SULF2, TPRKB, ANXA2R, LOC100507391, HS6ST1, ACACB, CRLF1,
OSBP2, CLEC3B, FKTN, CYP1A2, IHO1, LCNL1, CFAP119, ZNF75A, OGFOD3, TRIM36, LTO1, MIR548AP, PHF11, GUCA1A, RPL13, FAM120B, ALDH8A1, USP6, TNFSF13B, UPK3A, GRHL3, ITGB3, TK2, SLC66A1LP, NPR1,
TMEM203, ACP5, DHODH, ADAM12, PARP3, ANKEF1, CES5A, LOC388553, NOMO1, LSR, PTGR1, SPATA13, MIR152, MINDY1, ADAMTS5, PRPH, IKBKB, GHRLOS, TMEM63B, KCNN1, CMKLR2, PRM2, XRN2, VSTM5, PAFAH2,
SULF1, TNFAIP2, TTN, TTN-AS1, DNM1P35, LTA, EPHA1, IVD, HCG11, KRT18P55, ANAPC1P1, ACVR1C, GPRC5C, DOC2GP, SUMO1, RPL38, PPIF, MBLAC1, ST3GAL3, KAT2B, DIAPH1, TRRAP, ARMC10, SNRNP70, ARHGEF40,
SARDH, SLC16A5, SLC7A6OS, CD226, NKX3-2, ANKRD26P3, BABAM1, FXYD5, CXCL16, HOXA9, RCAN3, ZNF274, DUSP5P1, PARP11, KRT71, NFATC2, PJVK, PRKRA, P4HA2, RAPGEF3, FCAMR, TMEM176A, LAMB1, CLK2, LOC340357,
SNX5, SAMD4B, NOL3, RNF126P1, TNFRSF8, NEU1, CD8B, TMEM74, LINC00681, GP5, LBX2, TNK1, RFC3, CSF1R, RNF7, SNAP25-AS1, NCAPG2, DNAAF11, CEBPA, EML6, MIAT, MVB12A, SAC3D1, LRRC8E, NOXA1,
C17orf100, HOTAIR, AK5, NSUN2, SCIN, PHYH, RAP1GDS1, SLC4A1, RBM17, ZBTB6, PLEKHB1, PI4K2A, SPAG1, DCXR, YY1, VAV3-AS1, LMO7, ZNF808, C16orf86, PXK, JPT2, UNC45A, LOC285484, ACACA, ELAVL1,
ULK2, TTYH2, MEIS1-AS3, CRY2, GOLGA8IP, FOXI2, DET1, TBC1D5, SORL1, DROSHA, ARHGAP19-SLIT1, EPN3, ZNF79, STEAP1B, RBP3, LILRA1, LILRA2, RARRES1, SCAF8, LYRM4, BEST2, SNX19, TLE1, ACY1, APOBEC3G,
LIMD1, TMEM278, LTF, COL1A1, LRRC73, KCNJ3, TRIM60, STK31, CFC1, HS3ST1, LOC100499489, SHISA8, CFAP90, WRAP53, C8orf74, ARF1, MYOZ2, HK3, SEC14L5, ZBTB47, UROS, PRR15, DISP3, TPTE2P5, VPS37C,
SYK, C1QB, MIF4GD, FBXO43, ARID2, ITIH5, PARD6G-AS1, HK2, ENTREP2, BAZ2A, CCNI, CNTN4, ZNF200, MAPKBP1, ITGB2-AS1, TUBB4B, PLXNA4, ADAM2, ZSWIM3, LINC00472, ARHGAP21, ANTXR1, MYO10, MIEN1, SLC26A5,
MFSD1, CDK19, HCFC2, EIF3L, GNAO1, EHHADH, JMJD7, FBXO15, NUP54, KLHL30, CDSN, MMP9, FNIP1, RMI2, NAGS, PFN1, NUP205, KRT84, SUGP2, RAC2, LDAH, HOXC11, ZNF573, SCGB2A1, TTC28-AS1,
CHPF, MSX2P1, ZNF219, CLRN1-AS1, SORBS2, LAMA4, SMAD4, CPXM2, LINC00642, HAP1, LOC100128770, ACSF2, CXCR5, LOC440910, ARPC1B, HJURP, CALU, PMM1, FLJ30679, FAM81A, BFAR, KLK12, LINC00929, FBXO17, MCTP2,
LDLRAP1, IRF3, LINC00475, NPR3, ATF6B, SOBP, LSM7, RBM27, RAB22A, TULP3, AUH, ZNF74, EPB41L5, DDX3X, LIM2, NOLC1, ZNF283, TIAM2, PCYOX1, ANXA11, TM9SF4, PDX1, SPDYE3, TMPRSS13, SYPL1,
PTPN7, TUBA8, H2BW1, NDUFAF3, SPTBN4, STYXL2, ZNF517, TPRX1, FRAT1, DNMBP-AS1, LINC02870, C1orf94, AP4M1, CD81, H1-10-AS1, SYNRG, CD79B, CACNG3, HMGCL, TSSK3, EXOSC4, SP140, MATN2, TREH, FGF19,
GTF2IRD1P1, LAYN, LOC400684, RPS6KA2, MIR320A, SNX9, CDPF1, FAM3B, CATSPER2, HSD17B11, MIR3134, CA7, CIMAP1D, PCDH8, ARHGAP24, OPRM1, TMEM63A, RUFY3, MIR646HG, C11orf65, PTGES3, COX16, CCDC74A, SLC25A15, OSBPL3,
ORAI2, SGSM3, C18ORF21, TMED4, MEIOC, EDEM1, CTNS, TNFSF14, ADGRA3, TAOK3, SLC25A5, TBC1D7, SRP72, TOR1A, LOC285692, MIR149, XKR4, SEMA7A, GRHL2, ZNF619, FAM86C1P, TMTC1, SH3BP4, AGAP11, H1-8,
CARINH, ATP10B, PDLIM5, PAX5, IRF1, HHIPL1, ASTL, DENND10P1, NKPD1, MIR372, GPRC5B, PPM1K, GLYCTK, IFI27L1, MKLN1, PABPC4L, LINC00954, ZNF37A, B4GALT2, DIRAS3, MIR199B, PCBP3, MIR3154, PARP14, ARHGEF11,
UBA7, CD79A, FAM163B, ZNF778, DCUN1D4, RBFOX1, LOC113230, ZMYND19, C16orf82, XPA, LINC03124, ZBTB40, RASSF1, PRKRIP1, TXN2, INCENP, CCM2, DCLRE1C, GPR143, DYNC1LI1, USF3, STXBP5, PCDHGC5, GLOD4, ADAD2,
DOC2B, ZNF491, NMNAT2, PRELID3B, PKM, OXER1, SYNC, LINC00639, REC8, CSRP1, EPS8L2, SCARA3, PXN, KRABD4, FST, KDM4D, VPS53, MBTD1, TUBB4A, GNG11, ZNF296, LINC01558, AGTRAP, MOGS, PPP3R2,
HRH1, HIGD2B, SIT1, DIXDC1, SNAPC4, ZNF773, GARIN4, SH3BP5, SLFNL1, SLFNL1-AS1, SYF2, TUBA3C, SACK1F, SLC35E1, EZR-AS1, TMEM121, ZSCAN31, KCNJ1, HLA-A, SCG2, NSUN4, FER1L6, OXCT2, TECTB, DGUOK,
APCDD1L, BOD1, RAB44, CLTC, CYP27A1, EPB41L2, BBS1, TRIM10, METTL24, ZNF702P, TNFRSF10C, ROPN1, SKAP2, ADGRL3, SLC51B, PRR25, MVP, RIBC1, OTOF, ADCY8, TAF6L, TMEM147, TAP1, ZNF3, SRSF10,
PANX2, GRAP2, LYN, GIMAP8, HPCAL4, CPED1, YBX3, MELTF, ADGB, EIF4A3, ZNF71, HABP4, SEPHS1, GORASP1, ZNF34, ARHGEF3, GRIK3, ENY2, DTX1, HLA-DRB1, LOC554249, HLA-DRB5, GFRA4, IRF8, DAPK3,
HLA-DRB6, GLMP, RABAC1, RPF2, ORMDL3, WDR33, FARP2, TVP23B, VTI1B, IQCK, CAMKV, SLC22A8, LORICRIN, FXYD6-FXYD2, BTBD10, OXLD1, RPS28, CPN2, POMC, NAPSA, ZNF709, PITPNM2, IQGAP1, HOXD1, WFDC5,
SFRP2, STARD3, VAV3, PSTK, KPNA6, MAIP1, ITM2C, PRMT7, PLEKHM3, PRP4K, RNASEH2C, MAP3K7, TMEM209, CENPO, LOC339975, ASTN1, PKN1, FGF6, PCK1, SLC6A18, RRM1, RHOH, GPNMB, PROM2, UCP2,
TMEM86B, IL17F, TRHDE-AS1, SNAPIN, ACSL6, DUSP14, OR8S1, ACP6, HLA-DPB2, GREB1L, LOC100129534, DUSP15, RPL7L1, TUBA3E, USP36, COQ5, MAP3K13, BTBD17, ZNF528, GYG2, NXNL2, ITPR1, PSME3, PCSK5, NDFIP1,
CYTH3, ARHGEF33, BRD7, ABCA17P, CALHM6, CPPED1, FBXO4, GOLGA7, FIBP, FRMD8, PAEP, CFAP65, PLXND1, MRTFA, SSNA1, FGF7P6, C10orf95, GATD3, SSRP1, ZNF562, DNAJC1, LMCD1-AS1, ZFX, GPR4, SEPTIN1,
OGFR, MAGEA12, CMTM2, AGER, ARPP21, PCNX2, RGS12, ZNF354C, CCZ1B, TRAPPC10, CSRP2, TNKS2, RBM10, LINC00698, BCL2L10, ALOX5, ERGIC1, GFI1B, CBLN3, FBLN5, RBM15B, SMOC2, ARID4B, TMEM62, FAM227B,
CR2, SIGIRR, NUMB, CD300LG, PDE10A, FIS1, S100A6, CDH13, DNAJA4, CSAG4, PPM1E, HSF2BP, LOC100130539, PDZRN4, MSX1, ATP1A1, NORAD, CARD19, TMEM200B, PINLYP, TTC7B, GPR132, TUBB2B, SDR16C5, PDGFRA,
PCDHAC2, LRTOMT, RASAL2, MARK3, MAGEA11, RHPN2, SYNJ2BP-COX16, CFC1B, USP9X, SRGAP1, ADAMTS19, EOMES, CD72, SPACA1, NEUROG3, CATSPER2P1, NKAIN1, XRCC2, VPS37A, GAS2L2, NLRP8, ABRAXAS2, ARRDC3-AS1, ADAT1, PPIG,
NDUFS6, PCDH11Y, PPP1R18, FTSJ3, MGLL, INPP5K, SLC68A1, PRRT4, AARD, ZNF347, MMP14, UBE2V2, LRRC55, OCSTAMP, LYL1, FERMT1, TRIM54, ACTB, LOC100652824, DSCR9, PABPC1P2, CROT, ATP13A3-DT, SNX10, TP53TG1,
KIF11, PDE4D, ZNF696, DAP3, YY1AP1, ALDH4A1, STARD5, NT5E, FANCA, ECT2L, ZNF667-AS1, BBX, ATG14, VPS11, ATXN1, GRINA, TRIM16, CARD11, RNF44, PNKP, RIMBP3C, PTPRA, KCNC2, TMEM181, NPR2,
RBM44, WFIKKN1, ZNF383, LRRC14B, ADCY6, DLX3, EDNRB, MOS, CIITA, SH3PXD2B, MLYCD, HOOK3, CIBAR2, DISP1, ISL2, RWDD2B, FLJ16124, TFCP2, IGFN1, STOM, RSBN1, TSPAN14, ETV7, NXPH4, PC,
CLHC1, LYST, PRND, PCDHGC3, ARF3, KRTAP10-2, GNG10, THAP7, DNAJC25-GNG10, SLC29A1, MCM4, TFDP2, RBM6, LOC100506639, LPAL2, MT1G, NOS1, PLA2G4A, F2RL1, EBF2, MT1H, TGFBR3, NHLH2, RAD51D, SNAP29,
GFOD2, SCML4, LY86-AS1, YOD1, LOC100289656, GALNT12, HIC1, NEURL1B, SEMA3B, ZNF124, LOC441204, ASCL2, BTN1A1, SEMA4F, BOLL, RGS22, KCNV1, BTNL9, LOC442497, HCRTR2, C2CD2, AVEN, SYBU, FKBP8, TP53AIP1,
SCNN1G, IZUMO1, DENND4B, SUSD1, ADA, MAPK14, HYLS1, ARHGAP18, SBK1, KDM5C
